MOSPD1 (Homo sapiens): relations recorded in MSigDB transcription factor motif sets

MOSPD1 has its expression controlled by DDIT3; ETS2; FOXF2; LEF1; MAZ; MYOD1; NHLH1; NR2F2; PAX2; REPIN1; SP1; SREBF1; TCF3; TFAP4.